# StemCell_Tsai06_66genes

Organism: Homo sapiens
Source: GeneSigDB
Tissue: Stem Cell
Study organism: Human
Platform: Custom cDNA Array
Source paper: PMID 16247478, Table11

Table 1. Gene expression for TK6  NH32  and WTK1 lines according to functional categories Data in table are maximum/minimum ratios. Numbers in parentheses are the time point at which the maximum or minimum ratio occurred

Genes (59):
- KRT14 (keratin 14)
- CFLAR (CASP8 and FADD like apoptosis regulator)
- SGK1 (serum/glucocorticoid regulated kinase 1)
- TNFAIP3 (TNF alpha induced protein 3)
- UQCRC2 (ubiquinol-cytochrome c reductase core protein 2)
- ITGA2 (integrin subunit alpha 2)
- BATF (basic leucine zipper ATF-like transcription factor)
- NFKB1 (nuclear factor kappa B subunit 1)
- CDKN1A (cyclin dependent kinase inhibitor 1A)
- TP53I3 (tumor protein p53 inducible protein 3)
- KRT19 (keratin 19)
- NFE2L1 (NFE2 like bZIP transcription factor 1)
- PLAU (plasminogen activator, urokinase)
- TNFSF10 (TNF superfamily member 10)
- CRAT (carnitine O-acetyltransferase)
- RRM2B (ribonucleotide reductase regulatory TP53 inducible subunit M2B)
- EP300 (EP300 lysine acetyltransferase)
- TANK (TRAF family member associated NFKB activator)
- TFDP2 (transcription factor Dp-2)
- TRAF1 (TNF receptor associated factor 1)
- CCNI (cyclin I)
- CCNF (cyclin F)
- STAT1 (signal transducer and activator of transcription 1)
- CDKN1C (cyclin dependent kinase inhibitor 1C)
- CASP1 (caspase 1)
- COL6A2 (collagen type VI alpha 2 chain)
- PTPN11 (protein tyrosine phosphatase non-receptor type 11)
- FCN3 (ficolin 3)
- CCT7 (chaperonin containing TCP1 subunit 7)
- PPM1D (protein phosphatase, Mg2+/Mn2+ dependent 1D)
- NFKB2 (nuclear factor kappa B subunit 2)
- GDF15 (growth differentiation factor 15)
- CCNG1 (cyclin G1)
- PLOD3 (procollagen-lysine,2-oxoglutarate 5-dioxygenase 3)
- MSH2 (mutS homolog 2)
- KRT8 (keratin 8)
- MAP7 (microtubule associated protein 7)
- NFKBIE (NFKB inhibitor epsilon)
- ENC1 (ectodermal-neural cortex 1)
- CDK6 (cyclin dependent kinase 6)
- IFNGR1 (interferon gamma receptor 1)
- TGFBR3 (transforming growth factor beta receptor 3)
- TNFRSF8 (TNF receptor superfamily member 8)
- CCNE2 (cyclin E2)
- CCT3 (chaperonin containing TCP1 subunit 3)
- PCNA (proliferating cell nuclear antigen)
- TNFAIP8 (TNF alpha induced protein 8)
- NCOA3 (nuclear receptor coactivator 3)
- NUPR1 (nuclear protein 1, transcriptional regulator)
- FAS (Fas cell surface death receptor)
- CCL3 (C-C motif chemokine ligand 3)
- COX7B (cytochrome c oxidase subunit 7B)
- SIPA1 (signal-induced proliferation-associated 1)
- CCNK (cyclin K)
- DDB2 (damage specific DNA binding protein 2)
- SMAD3 (SMAD family member 3)
- CCT4 (chaperonin containing TCP1 subunit 4)
- DDIT3 (DNA damage inducible transcript 3)
- COL4A2 (collagen type IV alpha 2 chain)
